Murine Acquired Immunodeficiency Syndrome
Rattus norvegicus, Rat Genome Database disease ontology annotations

Acquired defect of cellular immunity that occurs in mice infected with mouse leukemia viruses (MuLV). The syndrome shows striking similarities with human AIDS and is characterized by lymphadenopathy, profound immunosuppression, enhanced susceptibility to opportunistic infections, and B-cell lymphomas.

Identifier: DOID:9006623
Synonyms: MAIDS; Murine Acquired Immune Deficiency Syndrome; Murine Acquired Immuno Deficiency Syndrome; Murine AIDS
Parent terms: is a syndrome; is a Tumor Virus Infections; is a Rodent Diseases; is a Retroviridae Infections
Evidence codes: ISO sequence orthology

Genes annotated directly (6):
- Cd40lg (CD40 ligand): treatment, ISO PMID:8642687
- Rnasel (ribonuclease L): ISO PMID:23725696
- Il10 (interleukin 10): ISO PMID:23415673
- Nfkbia (NFKB inhibitor alpha): ISO PMID:10429205
- Cd40 (CD40 molecule): susceptibility, ISO PMID:12438641
- Apobec3 (apolipoprotein B mRNA editing enzyme catalytic subunit 3): disease progression, ISO PMID:23725696
